Signature: Lung_Mikkonen10_72genes
Species: Homo sapiens
Database: GeneSigDB
Description: Table S6b: Enrichment of gene ontology (GO) categories for down-regulated genes in A549 cells upon T treatment for 24 h. The GO categories are shown for transcripts that were differentially expressed (fold-change >1.8  t-test p value <0.05).
Tissue: Lung
Study organism: Human
Platform: Agilent_HumanGenome
Source paper: PMID 20035825, TableS6b1

Genes (47):
- ACSS1 (acyl-CoA synthetase short chain family member 1)
- AP1B1 (adaptor related protein complex 1 subunit beta 1)
- AP1S1 (adaptor related protein complex 1 subunit sigma 1)
- AP2B1 (adaptor related protein complex 2 subunit beta 1)
- ARHGAP35 (Rho GTPase activating protein 35)
- BAG5 (BAG cochaperone 5)
- BAX (BCL2 associated X, apoptosis regulator)
- CASP2 (caspase 2)
- CAVIN1 (caveolae associated protein 1)
- CBX6 (chromobox 6)
- CFLAR (CASP8 and FADD like apoptosis regulator)
- COX18 (cytochrome c oxidase assembly factor COX18)
- CTDP1 (CTD phosphatase 1)
- CYCS (cytochrome c, somatic)
- DDR1 (discoidin domain receptor tyrosine kinase 1)
- DLST (dihydrolipoamide S-succinyltransferase)
- DMTN (dematin actin binding protein)
- DNAJC21 (DnaJ heat shock protein family (Hsp40) member C21)
- DPF1 (double PHD fingers 1)
- EP400 (E1A binding protein p400)
- EYA4 (EYA transcriptional coactivator and phosphatase 4)
- GBA2 (glucosylceramidase beta 2)
- KDM1B (lysine demethylase 1B)
- MIDN (midnolin)
- NDE1 (nudE neurodevelopment protein 1)
- NPR1 (natriuretic peptide receptor 1)
- ONECUT2 (one cut homeobox 2)
- PANK2 (pantothenate kinase 2)
- PLEKHM2 (pleckstrin homology and RUN domain containing M2)
- POLE (DNA polymerase epsilon, catalytic subunit)
- PTPRU (protein tyrosine phosphatase receptor type U)
- QPCTL (glutaminyl-peptide cyclotransferase like)
- SCYL1 (SCY1 like pseudokinase 1)
- SLC25A25 (solute carrier family 25 member 25)
- SNRPN (small nuclear ribonucleoprotein polypeptide N)
- STK11 (serine/threonine kinase 11)
- TNKS2 (tankyrase 2)
- TXNRD2 (thioredoxin reductase 2)
- TYK2 (tyrosine kinase 2)
- U2AF2 (U2 small nuclear RNA auxiliary factor 2)
- UBQLN1 (ubiquilin 1)
- USP47 (ubiquitin specific peptidase 47)
- ZNF107 (zinc finger protein 107)
- ZNF282 (zinc finger protein 282)
- ZNF426 (zinc finger protein 426)
- ZNF443 (zinc finger protein 443)
- ZNF714 (zinc finger protein 714)
